Organism: Bos taurus
Source: Gene Ontology annotations
Aspect: biological process
Evidence codes: IEA electronic annotation

Genes annotated directly (2):
- NOTCH1 (notch receptor 1): involved in, IEA
- KDR (kinase insert domain receptor): involved in, IEA

Further genes annotated to more specific terms (1):
PROX1

GO term: endocardium development
The process whose specific outcome is the progression of the endocardium over time, from its formation to the mature structure. The endocardium is an anatomical structure comprised of an endothelium and an extracellular matrix that forms the innermost layer of tissue of the heart, and lines the heart chambers.
Identifier: GO:0003157
Parent terms: is a animal gross anatomical part developmental process; part of heart development
Child terms with annotated genes: endocardium morphogenesis (2); endocardial cell differentiation (1)
